combined oxidative phosphorylation deficiency 52
Rattus norvegicus, Alliance of Genome Resources disease annotations

A combined oxidative phosphorylation deficiency characterized by infantile onset, lactic acidemia, hypotonia, respiratory chain complex II and III deficiency, and multisystem organ failure that has material basis in homozygous mutation in the NFS1 gene on chromosome 20q11.

Identifier: DOID:0070425
Synonyms: COXPD52; NFS1-RELATED CONDITION
Parent terms: is a autosomal recessive disease; is a combined oxidative phosphorylation deficiency
Evidence codes: IEA electronic annotation

Associated genes (1):
- Nfs1 (NFS1 cysteine desulfurase): implicated via orthology, IEA based on NFS1 (Hsa)
